Disease: spermatogenic failure 80
Species: Xenopus tropicalis
Database: Alliance of Genome Resources disease annotations
Description: A spermatogenic failure characterized by multiple morphologic abnormalities of the sperm flagella, resulting in reduced or absent progressive sperm motility, that has material basis in homozygous mutation in the DRC1 gene on chromosome 2p23.3.
Identifier: DOID:0070579
Synonyms: SPGF80
Parent terms: is a autosomal recessive disease; is a spermatogenic failure
Evidence codes: IEA electronic annotation

Associated genes (1):
- drc1 (dynein regulatory complex subunit 1): implicated via orthology, IEA based on DRC1 (Hsa)
